Relations of Homo sapiens PPT2 in curated interaction databases, through Pathway Commons

PPT2 interacts with ANGPT4 (BioGRID) [PMID 33961781]; ANXA5 (BioGRID) [PMID 22939629]; BAG3 (BioGRID) [PMID 23824909]; CALU (BioGRID) [PMID 22939629]; CCL3 (BioGRID) [PMID 33961781]; CDH2 (BioGRID) [PMID 22939629]; CGA (BioGRID) [PMID 33961781]; CLEC12B (BioGRID) [PMID 33961781]; DDX39A (BioGRID) [PMID 32393512]; E2F1 (BIND) [PMID 12629508]; FBXO2 (BioGRID) [PMID 33961781]; FBXO6 (IntAct/BioGRID) [PMID 22268729, 26186194, 28514442]; HPN (BioGRID) [PMID 33961781]; IARS2 (BioGRID) [PMID 22939629]; IDS (IntAct/BioGRID) [PMID 26186194, 28514442, 33961781]; IGF2R (BioGRID) [PMID 33961781]; ILF2 (BioGRID) [PMID 22939629]; ILF3 (BioGRID) [PMID 22939629]; LYPD4 (IntAct/BioGRID) [PMID 28514442]; LYZL1 (IntAct/BioGRID) [PMID 28514442]; MATR3 (BioGRID) [PMID 22939629]; MAX (BIND) [PMID 12808131]; MRPL23 (BioGRID) [PMID 22939629]; MRPL49 (BioGRID) [PMID 22939629]; MRPL58 (BioGRID) [PMID 22939629].
PPT2 interacts with MTHFD1 (BioGRID) [PMID 22939629]; MUC20 (IntAct/BioGRID) [PMID 28514442]; MYC (BIND) [PMID 12808131]; NAXD (IntAct/BioGRID) [PMID 28514442]; NENF (BioGRID) [PMID 22939629]; PC (BioGRID) [PMID 22939629]; PSG1 (IntAct/BioGRID) [PMID 28514442]; RB1 (BIND) [PMID 12629508]; RLN1 (BioGRID) [PMID 33961781]; RPL21 (BioGRID) [PMID 22939629]; RPL3 (BioGRID) [PMID 22939629]; RPL8 (BioGRID) [PMID 22939629]; RPS16 (BioGRID) [PMID 22939629]; RPS26 (BioGRID) [PMID 22939629]; RPS3A (BioGRID) [PMID 22939629]; SARS2 (BioGRID) [PMID 22939629]; SPTAN1 (BioGRID) [PMID 22939629]; SSR4 (BioGRID) [PMID 22939629]; SUPT5H (BioGRID) [PMID 22939629]; TMEM192 (BioGRID) [PMID 33545068]; TMPRSS13 (BioGRID) [PMID 33961781]; TUFM (BioGRID) [PMID 22939629]; UST (IntAct/BioGRID) [PMID 28514442, 33961781]; ZNF232 (IntAct/BioGRID) [PMID 28514442, 33961781].